A1-7 lateral transverse muscle cell
Drosophila melanogaster, FlyBase phenotype annotations (phenotypic class, or the anatomical structure affected)

Any muscle cell (FBbt:00005074) that is part of some A1-7 lateral transverse muscle (FBbt:00058452).

Identifier: FBbt:00000626
Synonyms: A1-7 LT cell
Parent terms: is a lateral transverse muscle cell; is a A1-7 transverse muscle cell; is a SN innervated muscle cell of A1-7; part of A1-7 lateral transverse muscle
Child terms with annotated genes: A1-7 segment border muscle cell (6); muscle cell of A1-7 lateral transverse muscle 1 (5); muscle cell of A1-7 lateral transverse muscle 2 (5); muscle cell of A1-7 lateral transverse muscle 3 (6); muscle cell of A1-7 lateral transverse muscle 4 (4); abdominal 1 lateral transverse muscle cell (8); abdominal 2 lateral transverse muscle cell (10); abdominal 3 lateral transverse muscle cell (9); abdominal 4 lateral transverse muscle cell (9); abdominal 5 lateral transverse muscle cell (9); abdominal 6 lateral transverse muscle cell (9); abdominal 7 lateral transverse muscle cell (9)

Genes whose perturbation gives this phenotype (3):
- lms (lateral muscles scarcer): lms<S119> (embryonic stage 16) PMID:21179520; lms<S95> (embryonic stage 16) PMID:21179520
- ap (apterous): ap<UGO35> PMID:21179520
- mir-92b (mir-92b stem loop): mir-92b<Δ> (embryonic stage) PMID:22899845

Further genes annotated to more specific terms (15):
Amph, bocks, cdm, Dr, drl, if, insc, klar, mys, numb, org-1, pon, Poxm, Tig, Ubx
